Compound: EDOTECARIN
Species: Homo sapiens
Database: Probes & Drugs

Targets (12):
- PRKCE (protein kinase C epsilon): biochemical pActivity 4.0
- PRKCZ (protein kinase C zeta): biochemical pActivity 4.0
- PRKD1 (protein kinase D1): biochemical pActivity 4.0
- PRKCB (protein kinase C beta): biochemical pActivity 4.0
- PRKCQ (protein kinase C theta): biochemical pActivity 4.0
- PRKCI (protein kinase C iota): biochemical pActivity 4.0
- PRKD3 (protein kinase D3): biochemical pActivity 4.0
- PRKCA (protein kinase C alpha): biochemical pActivity 4.0
- PRKCG (protein kinase C gamma): biochemical pActivity 4.0
- TOP1 (DNA topoisomerase I): biochemical pActivity 7.29
- PRKCH (protein kinase C eta): biochemical pActivity 4.0
- PRKCD (protein kinase C delta): biochemical pActivity 4.0
